Organism: Mus musculus
Source: miEAA, miRBase Seed family mature

microRNAs (1):
mmu-miR-7664-5p

microRNA set: AGUUUAC
